# atrioventricular node cell fate commitment

Organism: Rattus norvegicus
Source: Gene Ontology annotations
Aspect: biological process
Evidence codes: ISO sequence orthology

The commitment of cells to atrioventricular (AV) node cell fates and their capacity to differentiate into AV node cells.

Genes annotated directly (2):
- Tbx5 (T-box transcription factor 5): involved in, ISO
- Nkx2-5 (NK2 homeobox 5): acts upstream of or within, ISO

Identifier: GO:0060929
Synonyms: AV node cell fate commitment
Parent terms: is a cardiac pacemaker cell fate commitment; part of atrioventricular node cell differentiation
